Disease: Abnormal lactate dehydrogenase activity
Species: Homo sapiens
Database: DisGeNET, all sources
UMLS: C4073168
Class: Finding

Score 0.1 to 0.3 (19):
- ACADM (acyl-CoA dehydrogenase medium chain)
- COL4A1 (collagen type IV alpha 1 chain)
- DAG1 (dystroglycan 1)
- FKTN (fukutin)
- GATA1 (GATA binding protein 1)
- LARGE1 (LARGE xylosyl- and glucuronyltransferase 1)
- RXYLT1 (ribitol xylosyltransferase 1)
- POMT1 (protein O-mannosyltransferase 1)
- B4GAT1 (beta-1,4-glucuronyltransferase 1)
- TOR1AIP1 (torsin 1A interacting protein 1)
- POMT2 (protein O-mannosyltransferase 2)
- INPP5K (inositol polyphosphate-5-phosphatase K)
- POMGNT1 (protein O-linked mannose N-acetylglucosaminyltransferase 1 (beta 1,2-))
- SIL1 (SIL1 nucleotide exchange factor)
- FKRP (fukutin related protein)
- POMK (protein O-mannose kinase)
- POMGNT2 (protein O-linked mannose N-acetylglucosaminyltransferase 2 (beta 1,4-))
- B3GALNT2 (beta-1,3-N-acetylgalactosaminyltransferase 2)
- CRPPA (CDP-L-ribitol pyrophosphorylase A)
